Set: WH-4-023
Species: Homo sapiens
Database: KEA3, KinomeScan library
Content: kinases bound by a drug in KINOMEscan assays

Kinases bound (198):
AAK1, ABL1, ABL2, ACVR1, ACVR1B, ACVR2A, ACVR2B, ACVRL1, ALK, AMPK, AURKA, AURKB, AURKC, AXL, BLK, BMP2K, BMPR1A, BMPR1B, BMX, BRAF, BTK, CDC42BPA, CDC42BPB, CDC42BPG, CDK11A,
CDK4, CDK9, CDKL2, CDKL3, CIT, COQ8A, COQ8B, CSF1R, CSK, CSNK1E, DCLK2, DDR1, DDR2, DMPK, DSTYK, EGFR, EPHA1, EPHA2, EPHA3, EPHA4, EPHA5, EPHA6, EPHA7, EPHA8, EPHB1,
EPHB2, EPHB3, EPHB4, EPHB6, ERBB2, ERBB3, ERBB4, FER, FES, FGFR1, FGFR2, FGFR3, FGFR4, FGR, FLT3, FLT4, FRK, FYN, GAK, GRK4, HCK, HIPK4, HUNK, IRAK1, IRAK3,
JAK1, JAK2, JAK3, KC1G2, KIT, KPCD, KPCD1, KPCD2, KPCD3, KPCE, KPCL, KPCT, LCK, LIMK1, LIMK2, LTK, LYN, M3K2, M4K1, M4K3, MAP3K1, MAP3K10, MAP3K11, MAP3K19, MAP3K20,
MAP3K3, MAP3K4, MAP3K9, MAP4K2, MAP4K4, MAP4K5, MAPK10, MAPK7, MARK1, MARK3, MARK4, MELK, MERTK, MET, MINK1, MK09, MK11, MP2K1, MP2K2, MP2K5, MST1, MST1R, MUSK, MYLK2, MYO3B,
NLK, NUAK1, NUAK2, PAK1, PAK3, PFCDPK1, PGFRA, PGFRB, PHKG1, PIK3C2B, PIK3CA, PIP4K2B, PIP5K1A, PKAC, PKN1, PKN2, PLK4, PRKX, PTK2, PTK2B, PTK6, RET, RIOK1, RIOK3, RIPK2,
ROS1, RPS6KA2, RPS6KA3, RPS6KA6, SBK3, SIK1, SIK2, SIK3, SLK, SRC, SRMS, SRPK1, SRPK2, SRPK3, STK10, STK16, STK26, STK3, STK32A, STK32B, STK32C, STK33, STK35, STK36, SYK,
TAOK1, TAOK2, TAOK3, TEC, TEK, TESK1, TGFBR1, TGFBR2, TIE1, TLK1, TNIK, TNK1, TNK2, TNNI3K, TTK, TXK, TYK2, TYRO3, ULK1, ULK2, VGFR1, VGFR2, YES1
